Epidermal_stem_cell
Homo sapiens, Enrichr library Jensen TISSUES

Set type: genes or proteins expressed in a tissue or cell type
Resource: http://tissues.jensenlab.org/

Genes (18):
- HSA-MIR-376A-3P
- ITGA6 (integrin subunit alpha 6)
- LAMB3 (laminin subunit beta 3)
- KMT5A (lysine methyltransferase 5A)
- E4F1 (E4F transcription factor 1)
- CTNNB1 (catenin beta 1)
- KRT10 (keratin 10)
- IVL (involucrin)
- LRIG1 (leucine rich repeats and immunoglobulin like domains 1)
- TFRC (transferrin receptor)
- KRT14 (keratin 14)
- ITGB1 (integrin subunit beta 1)
- LGR6 (leucine rich repeat containing G protein-coupled receptor 6)
- KRT19 (keratin 19)
- HSA-MIR-34A-3P
- HSA-MIR-197-5P
- MYC (MYC proto-oncogene, bHLH transcription factor)
- COL7A1 (collagen type VII alpha 1 chain)
